GO term: pronephric glomerulus development
Species: Danio rerio
Database: Gene Ontology annotations
Description: The progression of the glomerulus of the pronephric kidney over time from its initial formation until its mature state. The pronephric glomerulus is part of the pronephric nephron and is restricted to one body segment.
Identifier: GO:0039021
Parent terms: is a glomerulus development; part of pronephric nephron development
Child terms with annotated genes: pronephric glomerulus morphogenesis (9)
Aspect: biological process
Evidence codes: IGI genetic interaction; IMP mutant phenotype

Genes annotated directly (12):
- cd2ap (CD2 associated protein): acts upstream of or within, IMP PMID:27441654
- celsr3 (cadherin, EGF LAG seven-pass G-type receptor 3): acts upstream of or within, IMP PMID:38429302
- tmem218 (transmembrane protein 218): acts upstream of or within, IGI with ZFIN:ZDB-GENO-230623-2, ZFIN:ZDB-MRPHLNO-110808-1 PMID:35137054; IGI with ZFIN:ZDB-MRPHLNO-110808-1, ZFIN:ZDB-MRPHLNO-221019-1 PMID:35137054; IMP PMID:35137054
- tmem234 (transmembrane protein 234): acts upstream of or within, IMP PMID:26377798
- kirrel2 (kirre like nephrin family adhesion molecule 2): acts upstream of or within, IMP PMID:22099175
- magi2a (membrane associated guanylate kinase, WW and PDZ domain containing 2a): acts upstream of or within, IMP PMID:25556170
- mafba (MAF bZIP transcription factor Ba): acts upstream of or within, IMP PMID:25556170
- p4htmb (prolyl 4-hydroxylase, transmembrane b): acts upstream of or within, IMP PMID:20952382
- nphp4 (nephronophthisis 4): acts upstream of or within, IGI with ZFIN:ZDB-GENO-230623-2, ZFIN:ZDB-MRPHLNO-110808-1 PMID:35137054; IGI with ZFIN:ZDB-MRPHLNO-110808-1, ZFIN:ZDB-MRPHLNO-221019-1 PMID:35137054; IMP PMID:35482924
- usp40 (ubiquitin specific peptidase 40): acts upstream of or within, IMP PMID:28148530
- foxc1a (forkhead box C1a): acts upstream of or within, IGI with ZFIN:ZDB-MRPHLNO-060626-6, ZFIN:ZDB-MRPHLNO-061111-1 PMID:21871448; IGI with ZFIN:ZDB-MRPHLNO-061111-1, ZFIN:ZDB-MRPHLNO-071107-2 PMID:21871448
- nphs1 (NPHS1 adhesion molecule, nephrin): acts upstream of or within, IGI with RefSeq:NM_004646.3, ZFIN:ZDB-MRPHLNO-140522-5 PMID:24337247; IMP PMID:24337247; IMP PMID:31152064

Further genes annotated to more specific terms (9):
- npnta (nephronectin a)
- osr1 (odd-skipped related transcription factor 1)
- vcana (versican a)
- apol1 (apolipoprotein L1)
- mdm2 (MDM2 proto-oncogene)
- tdgf1 (teratocarcinoma-derived growth factor 1)
- lmx1bb (LIM homeobox transcription factor 1, beta b)
- tbxta (T-box transcription factor Ta)
- ponzr1 (plac8 onzin related protein 1)
